# RMDR(WBbt:0005033)

Organism: Caenorhabditis elegans
Source: WormEnrichr library Anatomic Associations WormBase 2018
Set type: genes associated with an anatomical structure

Genes (28):
- rig-6 (Contactin rig-6)
- ser-1 (G-protein coupled receptors family 1 profile domain-containing protein)
- lgc-55 (Ligand-Gated ion Channel)
- add-1 (Adducin-related protein 1;Class II aldolase/adducin N-terminal domain-containing protein)
- mpz-1 (PDZ domain-containing protein)
- cho-1 (High-affinity choline transporter 1)
- rig-5 (Ig-like domain-containing protein)
- egl-4 (cGMP-dependent protein kinase;cGMP-dependent protein kinase egl-4)
- qui-1 (Protein qui-1)
- msi-1 (RNA-binding protein Musashi homolog 1)
- unc-7 (Innexin;Innexin unc-7)
- dop-6 (G-protein coupled receptors family 1 profile domain-containing protein)
- ace-4 (Carboxylic ester hydrolase)
- lim-4 (LIM/homeobox protein lim-4)
- grk-2 (G protein-coupled receptor kinase 2)
- ace-3 (Carboxylic ester hydrolase)
- acc-1 (Acetylcholine-gated chloride channel subunit acc-1;Ligand-gated ion channel 50)
- mgl-1 (G-protein coupled receptors family 3 profile domain-containing protein;putative metabotropic glutamate receptor mgl-1)
- pxf-1 (Rap guanine nucleotide exchange factor;Rap guanine nucleotide exchange factor 2)
- unc-42 (Homeobox protein unc-42)
- cam-1 (Tyrosine-protein kinase receptor cam-1)
- wrk-1 (Ig-like domain-containing protein)
- magi-1 (Guanylate kinase;Membrane-associated guanylate kinase, WW and PDZ domain-containing protein 2;PDZ domain-containing protein)
- cank-26 (Cilia- and flagella-associated protein 157)
- unc-17 (Vesicular acetylcholine transporter unc-17)
- vem-1 (Protein vem-1)
- glr-1 (Glutamate receptor 1)
- goa-1 (Guanine nucleotide-binding protein G(o) subunit alpha)
